Gene set: macrophage bone marrow 2hr LPS
Species: Mus musculus
Database: Enrichr library Mouse Gene Atlas
Set type: genes expressed above or below average in a tissue or tissue sample
Resource: http://biogps.org/downloads/

Genes (365):
LOC100503230, 4930408K08Rik, Uba6, Zfr, Pcdh7, Sap30, Mapk10, AA517858, AU015723, Mtmr14, Eif3h, Mrc1, Ust, Atp9b, Ptchd1, Plau, Htr5a, Glt8d2, Calhm4, LOC634012, Slc29a2, Eda, 9530036M11Rik, 9430092D12Rik, Cdc37,
C80154, Gpr85, Zranb3, Aqr, Nfkbia, Osgin2, Tlnrd1, Cenpb, 9630013K17Rik, Lpxn, HPVC-PS, 1700040F17Rik, Urm1, 4930548F15Rik, 2310079G19Rik, Trpc4ap, Atp8b4, B4galt6, D4Ertd571e, Ctsll3, 9430032J07Rik, Taco1os, Sqstm1, Xylt2, 4930425O10Rik,
Cd14, 2900097C17RIK, Gjc2, Tank, Xpot, Ccl2, Ccl3, Tma16, 4833422M21Rik, Cyp27a1, 9030407C09Rik, Icam1, Irak2, Zfp715, Fzd3, 5033430J17RIK, Pop5, Cog5, 2610303G11Rik, Lair1, Cdx4, B430319H21Rik, Nfia, 5330433J24Rik, Ccr3,
Baz1b, C87198, Map3k9, 4930432N10Rik, Rel, 2610011E03Rik, Metrnl, 1700003H04Rik, Mrpl54, Cxcl10, Plekhm3, Cysltr1, D1Ertd273e, Ch25h, Dnajc17, Cd300ld, D4Ertd58e, Ercc2, Rrp7a, Adam15, Nlrp3, Ccdc50, Mob3c, Gm4491, Nck1,
Samtor, 5830426C09Rik, 4930435F18Rik, Plb1, C86695, 2610301H18Rik, Msi2, Evi2a, Pfpl, Cdt1, Gls, Slc9a8, Atp6v1h, Vma21, C5ar1, Ets2, Krtap5-3, Nfkbiz, A930011G23Rik, Ctsc, Riok3, Krt26, Dpp8, Prdm1, Gm13583,
Gas2l2, Ccl7, Zswim4, Pdlim1, Gla, TAZ, 4930478L05Rik, Pdgfb, Vmn1r49, Cebpd, Ripply2, 4930485E13Rik, Gprin1, Socs3, Sgms1, 5230401M06Rik, Slc23a2, Stap1, Fpr-rs4, AA522020, 3110027N22Rik, Csf2, Cdkn1a, Osr2, Cxcl11,
Krt28, 6030442H21Rik, Emp3, Bag5, 2810408M09RIK, Tas1r3, AU015228, Fbxl7, Krtap3-3, Nfkbib, Ccbe1, Itga5, Vipas39, Atf7ip, 4930572C08Rik, Cd5l, Mc3r, Enam, Nrm, Etv3, Slc18a1, Vav3, Adam8, Nfkbie, 2900064K03Rik,
1700048O20Rik, Sumo3, AU042410, Peli1, Slc19a1, Insm2, 4930590A17Rik, Sp2, Brd10, Fam72a, A430088I17Rik, Il10, C87312, Sdc4, Krt33a, Hip1, C1qc, 4930425F17Rik, Ripk2, Irx6, Lmx1a, Cbx8, Trp53, 4833446E11Rik, Trim61,
Adck2, Cxcl1, Nup210, Rbpj, Pde12, Spty2d1, Ikbke, Tpcn1, Bcl2l11, Traf1, Ccr5, LOC675947, Plagl2, A230056P14Rik, D18Ertd201e, Prkrip1, Ptger4, Zc3h12a, LOC100503023, Prr11, Kis2, Gm2164, C130009A20Rik, Tfec, Ccdc93,
Dusp3, Adam17, Spaca7b, Lvrn, AU022793, Trappc9, Setd6, Ankrd33b, Krtap19-1, Jdp2, Vmn1r56, A230009B12Rik, Folr2, Rnf19b, Cdc42ep2, Peg3, Skil, Kdm5d, Arhgef11, Slc32a1, Slfn3, Bcl3, C79818, Gadd45b, C77058,
Ccl9, Klf6, 6030458E02Rik, 4930588G17Rik, Gm6787, Ccl4, Pf4, Rptor, Cxcl2, D9Ertd115e, 1700111N16Rik, Il12rb2, 6430605C03Rik, Gpd1, Anxa1, Gng13, AA545190, Tmpo, 4921507H08Rik, Itsn1, Prrc2a, Dab2, Syngr1, Exosc2, Etl4,
Ahsa1, Rps6ka5, 6030440G07Rik, Mycl, E230013L22Rik, Gpr132, Notch4, Racgap1, Pebp4, 0610042E11Rik, Galc, Tmem171, Tnfaip2, C1qb, 4930528G23Rik, 3110099E03Rik, 4930429L21Rik, Tgfa, Ehd1, Grsf1, Zfand5, 4930456L15Rik, Phf19, Stom, Mrpl19,
Pnrc1, Gfpt1, Kcnn4, Cacul1, Rbm42, Efhd2, Frs2, D8Ertd28e, Trim13, AU022245, Ercc1, C3ar1, 4833417J16Rik, GM9461, Rap2b, Oprm1, Frmd4b, Nfxl1, Gpr84, Tasl, Clec4b1, Zfp263, Fpr-rs3, Nrsn2, Marcksl1,
Cux1, 1010001B22Rik, Cdc42ep4, Vezt, Cdrt4os1, Ap5z1, 2410024F20Rik, LOC100504349, Zc3h12c, Krtap9-20, 4930579P08Rik, Fignl1, C77717, 4933429K18Rik, Wdr76, D2Ertd127e, A430010J10Rik, Csmd1, 4921520E09Rik, 9330169B04Rik, Mocs1, Kcnk13, Gfm2, Magea4, Pym1,
Slc16a10, Wnt8b, Acot5, Klra12, Gm5082, Dcun1d5, 9430053O09Rik, Atp8b2, Arrb2, Ninj1, Bin1, D8Ertd620e, Nlgn1, 9130004C02Rik, Ppp1r12c
